Disease: Juvenile CLN3 disease
Species: Homo sapiens
Database: Orphanet rare diseases and associated genes
Identifier: ORPHA:699780
Parent terms: is a CLN3 disease

Associated genes (1):
- CLN3 (CLN3 lysosomal/endosomal transmembrane protein, battenin): disease-causing germline mutation(s), PMID:15965709
